Organism: Homo sapiens
Source: miEAA, miRPathDB Reactome mature

microRNAs (37):
- hsa-let-7a-5p
- hsa-miR-100-5p
- hsa-miR-1180-3p
- hsa-miR-1250-5p
- hsa-miR-1256
- hsa-miR-125b-5p
- hsa-miR-1260b
- hsa-miR-149-5p
- hsa-miR-16-5p
- hsa-miR-17-3p
- hsa-miR-186-5p
- hsa-miR-18a-3p
- hsa-miR-193b-3p
- hsa-miR-22-3p
- hsa-miR-31-5p
- hsa-miR-323b-5p
- hsa-miR-324-3p
- hsa-miR-331-3p
- hsa-miR-410-5p
- hsa-miR-423-3p
- hsa-miR-4433a-5p
- hsa-miR-4464
- hsa-miR-4477a
- hsa-miR-4748
- hsa-miR-484
- hsa-miR-494-5p
- hsa-miR-505-5p
- hsa-miR-615-3p
- hsa-miR-6508-5p
- hsa-miR-652-3p
- hsa-miR-6717-5p
- hsa-miR-6828-3p
- hsa-miR-744-5p
- hsa-miR-766-3p
- hsa-miR-8067
- hsa-miR-92a-3p
- hsa-miR-99a-5p

microRNA set: L13a-mediated translational silencing of Ceruloplasmin expression
